regulation of removal of superoxide radicals
Bos taurus, Gene Ontology annotations

Any process that modulates the frequency, rate or extent of removal of superoxide radicals.

Identifier: GO:2000121
Synonyms: regulation of removal of O2-; regulation of removal of oxygen free radicals
Parent terms: is a regulation of superoxide metabolic process; is a regulation of cellular response to oxidative stress; is a regulation of response to reactive oxygen species
Regulates: regulates removal of superoxide radicals
Aspect: biological process
Evidence codes: IEA electronic annotation

Genes annotated directly (2):
- ATP7A (ATPase copper transporting alpha): involved in, IEA
- NFE2L2 (NFE2 like bZIP transcription factor 2): involved in, IEA
